# LYL1 (LYL1 basic helix-loop-helix family member)

Organism: Homo sapiens
Source: ChEA3 tissue library, all tissues
Content: genes co-expressed with the factor in samples of this tissue

Co-expressed genes (300):
NFE2, GYPC, FAM117A, CBFA2T3, UNC13D, TALDO1, TSPAN32, FERMT3, KLF1, P2RX1, R3HDM4, SLC39A3, DOK3, S1PR4, OR2W3, LMO2, RIN3, NCF4, GATA2, GFI1B, ICAM3, STXBP2, PHOSPHO1, WAS, HHEX,
ZFP36L2, MFNG, SLC25A39, C11orf21, SPN, GPSM3, SPI1, HPS1, SIPA1, YPEL3, RHOG, VSIR, RAC2, FKBP8, FES, GP1BB, EGFL7, LIMD2, ARHGAP4, TBXAS1, HBQ1, SHKBP1, CFP, CD37, MPP1,
EMID1, TAL1, INPP5D, ORAI1, GMPR, PRAM1, CAT, PARVG, OAZ1, PRSS57, FLI1, TGFB1, SERPINB1, ARHGDIB, ITGA2B, CYBA, LRRC25, DMTN, CYTL1, BTK, STAT5A, ARRB2, MYB, DOK1, CORO7,
ARHGAP9, GNA15, RNF130, ABTB1, PTPN6, MYO1F, MACROH2A1, ICAM2, DPEP2, SYK, HSH2D, HBA1, FRAT1, EPB42, NFAM1, RASGRP4, LILRA2, LAPTM5, MAF1, PLCB2, LGALS9, BLVRB, RBM38, TSPO, ARHGAP45,
THEMIS2, GRK2, GATA1, NRROS, TESC, RGS14, CD34, ASCC2, LINGO3, RAB37, CCND3, CHST13, ACAP1, HBM, NCF1B, DEF6, HCLS1, FMNL1, STAT5B, RASGRP2, FBXO7, IFITM2, C19orf38, APOBR, SELPLG,
ATP2A3, GRK6, LSP1, APBB1IP, NCF1, STK40, CCDC88B, SIRPB2, RILP, RASAL3, KEL, ATG16L2, ADAM8, RASSF1, CEACAM3, TREML2, HBA2, UBA7, FAM78A, RPS6KA1, AIF1, CNPPD1, LRCH4, PPM1F, GMFG,
FLOT2, ARPC1B, PIM1, FGD3, FCHO1, STRADB, CORO1A, CNPY3, ADIPOR1, GMIP, NCF1C, BST1, OSCAR, ARMH1, MAP3K11, NMNAT3, FPR1, PSTPIP1, FUT7, RGS19, PNRC1, SASH3, SHARPIN, CLEC11A, IL17RA,
RCSD1, PTAFR, SCARF1, PADI4, HLA-E, RNASET2, COL5A3, NPRL3, SAP25, TBC1D10C, AC018755.18, ARHGAP30, ALAS2, ARHGAP25, SIGLEC5, ARHGAP27, CSF2RB, CYTH4, GNAI2, MYO1G, ACSS1, MSRB1, CXCR1, CCDC61, SLC40A1,
ANKRD13D, TAGLN2, WIPF1, SMAP2, MMP25, HCK, SMIM1, MOB3A, MBOAT7, ALOX5, ARL6IP4, STING1, GPX1, LILRB3, LYSMD2, SCAMP2, SH2D3C, NADK, DOCK2, ADGRG3, SIRPB1, PTGS1, SELL, RNF166, ICAM4,
SIGLEC14, MED25, LYN, CPPED1, CCM2, PSME1, CARD19, NCKAP1L, RAB32, UBXN6, HRH2, OSBP2, ZYX, TNFRSF10C, PTPRCAP, NMI, VASP, TMC8, LILRA6, ABCA7, ORAI3, TNFRSF1A, IRAK3, TLR9, TRABD,
SH3BP1, SLC12A9, SNAI3, ARAP1, TFR2, AOAH, VAMP8, TCIRG1, PYCARD, LAT2, AVP, EVI2B, EFHD2, SLC25A37, GAPT, RGL4, LAMTOR1, HBB, NT5M, ST8SIA6, IQGAP2, ADGRE5, INKA1, GGTA1P, CD244,
SLX1B, MATK, MYD88, SYTL1, IRF5, DPP7, TIPE2, STX10, RAB44, FAM157A, RAB8A, CYBC1, RELT, AP5B1, B3GNT8, BBLN, NLRP12, MAP2K3, RP4-669L17.8, VAV1, HCG27, CD53, SLX1A, DEDD2, PTK2B
